# Body Weight Changes

Organism: Homo sapiens
Source: Harmonizome dataset CTD Gene-Disease Associations
Set type: disease
Association: gene-disease associations by manual literature curation
Measurement: association by literature curation

disease cluster belonging to disease group metabolic (Genetic Association Database)

Genes (708):
ATF2, SLC2A2, BCL2L1, GMNN, MAPK10, VCL, NEDD9, CASP8AP2, MSH2, ENO2, GSR, CDC25B, SOD1, CAT, FN1, MAPK14, PZP, BAX, CLCA1, LDHA, MAPK13, RAD51, APAF1, SLC7A7, NFKBIA,
TERT, SLC7A11, CASP7, BCL2, H2AC6, DOHH, NPC2, SOX2, MTF1, PCK1, CXCR4, CAPG, CCND2, PARP1, EEF1G, ERLIN2, C3, PCNA, GCLC, NEUROG1, CTSD, FOSL1, PTMA, ZFP36L1, CUTA,
OSGIN1, AKT1, ANXA10, ALDOB, CASP9, MT2A, CANX, HYAL2, PWP2, MCM7, CPB1, MKI67, H2AX, BAD, RPS25, CUTC, XRCC1, AKT2, MNAT1, ERBB3, FOSL2, PLG, HSPA2, DNPEP, LDHB,
SPATS2L, WDR3, NCF2, IFNK, MYC, NPM1, CDK4, HMOX1, MAP3K5, FABP3, MYH7, CDKN2B, RPL18, DDC, SERPINA1, UNG, GHR, ICAM1, MAPK9, DIABLO, CYP2E1, HDAC1, HMGB2, GCLM, TXNRD1,
CORO1C, ARL3, HECA, FZD8, UBE2K, CDK2, CYP1A1, DNAJB9, CPA1, BLVRA, MCM2, LGALS1, MATK, CDH2, CBR1, PGK1, PHLDA1, MBP, RPS16, CDK16, ALAS1, CCNE2, NCF4, LMNB2, NQO1,
FKBP5, GPX1, CDK1, BMP4, SOD3, PMS2, RPS5, LY6D, IGFBP5, GADD45G, PRNP, GSK3B, IFRD2, JUND, MAP2K7, NRGN, HSPA9, MAPK7, STEAP1, TINF2, FETUB, MAFF, OGG1, GLUL, CUL3,
JUN, GPX2, TAF1D, CENPU, GADD45A, CDC20, EPHX2, CCND1, CYBA, KCTD12, ZYX, MERTK, FZD5, CHUK, ANXA5, SOD2, APOB, PRDX1, MAP2K2, TRIM16, TXN, HPRT1, ID1, CCNB1, IER3,
IRS1, RRM2, CRELD2, BAAT, KRT8, ANXA1, CCND3, MGST1, LRRFIP1, UBE2L6, IL6, CTTN, SLC2A4, GPX3, MAPK11, RAD23A, HSPA1B, CYCS, RPS3, BIN1, RPS27, GLI1, RHOU, APP, CLDN7,
IFNG, TWIST1, LRG1, RABL2A, ITPR3, AREG, SGK1, MAP3K7, TPM2, PTMS, LY96, IKBKB, XBP1, TFF1, IFI30, IFITM3, STAT3, TOP2B, CTSB, CDK5, IL1A, ATF1, SP1, SYCP2, IL2,
CHAF1A, PSMB10, ACTB, NEUROG2, SRP14, ENDOG, FOS, ILK, PMAIP1, CD14, LAMC1, IGF1R, CCL2, C9, LY6E, USP18, SQSTM1, AHSG, PNRC1, OXTR, AS3MT, VCP, CXCL8, KBTBD6, YJU2,
ST18, HSP90AA1, CXCL12, HSD17B10, JUP, PRMT1, CTSH, PTGIS, BACH1, RPS19, FHIT, MELK, LAMB3, PLAU, GRB10, TST, GSTA4, RELA, NOS3, USP19, IER2, TFF3, FAT1, FBXO5, SFRP2,
IGF2R, POLB, ITGB5, EPHA2, PSMB8, CSRP1, SHH, PGF, TFDP1, KRT5, PTPRF, NRAS, FOXA2, PSMB1, CDT1, MLH1, UBE2T, ANGPT1, LCK, CELA3B, LIN54, C1QA, CBX8, NOP2, LYRM2,
ASAH1, SLC39A8, MAPKAPK2, MAPK8, MAP2K4, SRC, NFAT5, CRP, FSHB, NR2F2, CYP1B1, NCAM1, MAP2K3, MPND, SLC2A1, TYW3, MCF2, CHCHD1, MED18, MYBL2, TXN2, GSTK1, CDKN2A, CENPE, SORD,
ARHGDIA, JUNB, TP53, ENO3, RRAD, MMP10, CD36, CSF1R, LIG1, KLHL24, GAPDH, TOP2A, DAB2, CRYBA4, SNRPB2, TRIM31, IFIT3, SPINK4, ABCC3, COX19, ECT2, ITGB4, APOE, STAT1, ETS2,
XDH, FEN1, ZEB1, POU5F1, SHC3, TBC1D5, TFRC, CKM, CPVL, FUBP3, TSFM, HSPBP1, ZDHHC6, JAGN1, SCGB3A1, ZWINT, PROM1, GATA6, LHCGR, IL10, ASPM, PRDX3, MAF, ZFAND2A, AGER,
PRC1, SNAI1, COL18A1, ACP5, CFD, VMO1, TXLNA, GBP2, DOLPP1, CLPS, TEAD3, STAR, DUSP1, MRPS23, SLC7A6OS, TARS2, LY6G6C, MSH6, MDM2, CD74, TP63, IFIT1, CASP3, UBC, CBR3,
TKT, HDC, EREG, HSPB8, TH, CDH1, ELMO3, MTMR2, TRAPPC6A, EBAG9, WEE1, PDIA4, CTSC, MCRIP2, BAZ2A, BCL6, RPL7L1, TADA2A, PCBP3, FZD10, NOC4L, ASS1, NFE2L2, PCK2, EMP1,
FYN, ROS1, PLA2G2A, KLF5, SELENBP1, CCNE1, SERPINB3, TUBA1A, PDIA6, H2AC20, RAB22A, EIF4E, CD9, BID, GSTM5, ATF6, PTGS1, DNMT3B, TMPO, PLCG1, SKP2, CYBRD1, HGFAC, MMP9, BCL2A1,
TGFBI, AKR1A1, POU2AF1, DOCK1, HSD17B13, LST1, CCDC25, COQ4, GTPBP3, GLRA3, SHPRH, PPP1R8, GSTT2, KIT, MYLK, CASP8, SLC30A1, GSTO1, DNMT3A, NCOA2, EPHX1, BUB1, VDAC1, CDC42, CPA3,
CTDSP1, ABHD17A, PHF20, PPARG, G3BP2, OVOL1, MKRN1, GPX5, POLR3E, MT3, MAP2K6, UCHL1, PRKAA1, BAG3, IL12B, CSF2, ATF3, PTGS2, BRCA2, HSD17B1, PDIA2, MCM5, FST, TNF, RET,
HYI, C8G, BRD1, TNS4, ARMC10, RLN1, PIM1, HSD17B8, WNT6, MAD2L2, SNRNP200, TPI1, FADD, UGT1A1, SLC11A2, PRSS1, IL1B, MGAT3, ERCC8, CDKN3, SLC36A1, RAB6B, ORMDL2, MRPL15, GNPNAT1,
QTRT1, MRPS25, CNPY2, MOCS2, ABCC1, NAGA, CKB, HCN2, BTG1, AGPAT5, DERL2, GTF2A2, HES1, SLC1A2, GAD1, LY6G5B, ERCC1, ANO10, ALDOA, OPN3, MNT, OGFR, RAB2A, CSN2, DBNDD2,
SUSD3, ATP6V1H, GTF2H2, ARCN1, EPB41L3, FASTKD2, TCIRG1, OCLN, MGP, MAPK3, B2M, CTNNB1, NRP1, PRDX6, UBE2C, FGA, EXOC4, HK3, SPRR2A, E2F4, VEZF1, MCM6, MRM3, GTF2F1, UBE2M,
ECI2, TMX4, GAK, CFL2, DR1, SLC40A1, EIF2AK3, EIF2S1, AURKA, GSS, EEF2, MAPK1, GOT1, GPX4, NOTCH1, A2M, HSP90AB1, INSR, FKBP8, CELA2A, SLC22A23, LIG3, HOXA10, CTSA, SHISA5,
CLCN7, RPL39, GMPR, CLNS1A, SPDEF, SMURF1, PIK3AP1, REC8, TIMM10, CDC73, HUS1, PITPNB, COPS4, ASH1L, GTF2H4, DNAJB1, TNFRSF12A, TSC22D1, SLC2A3, FGFR1, H2AJ, LCT, GDF9, REG3G, BCS1L,
RPL18A, FOSB, AQP3, HMGCS2, BNIP1, PDIA3, ITPA, DET1, ARID4A, RPL26, LRPPRC, HDAC7, ALAD, ABCB4, SLC22A6, TPM1, BMP2, NAT2, CDKN1B, ZMYM3, PIK3C2G, FOXO3, ESR1, PDAP1, PREPL,
SLC6A14, PEG10, NUCB1, EHMT1, TNNC2, HSF2, SSB, NR3C1, PRDX2, PLAAT4, PTGES3, STARD13, LAT2, MRPL13, RCL1, ABHD11, RPS18, STEAP3, TTLL12, S100A9, GOLGA2, G6PC1, RAB5B, SPR, PDGFA,
AP3M1, CPA2, BICD1, PILRA, CDK6, PLOD1, AVIL, COL1A1, HNRNPC, NMT1, EPHA7, WNT10A, PDGFRB, MRPL19, CASP2, ABCC2, PSCA, RB1, ANXA8, ITPK1, H1-5, TRIM25, WNT10B, PADI2, PI4K2B,
NPEPPS, TAF9, PSMD13, HSPH1, TNFAIP3, CYP1A2, SLC48A1, TNFSF11

Link: http://ctdbase.org/detail.go?type=disease&acc=MESH:D001836
